Organism: Mus musculus
Source: TransmiR v3, ChIP-seq

Level 1: binding at a predicted promoter (1):
- mmu-mir-101c

Transcription factor: Msh2 (mutS homolog 2)
